Phenotype: positive regulation of ERK1 and ERK2 cascade
Species: Danio rerio
Database: ZFIN single-gene phenotypes, by affected structure or process
Description: Any process that activates or increases the frequency, rate or extent of signal transduction mediated by the ERK1 and ERK2 cascade.
Identifier: GO:0070374
Synonyms: positive regulation of ERK1 and ERK2 signaling pathway; positive regulation of ERK1 and ERK2 signalling pathway; positive regulation of ERK1/2 cascade; up regulation of ERK1 and ERK2 cascade; up-regulation of ERK1 and ERK2 cascade; upregulation of ERK1 and ERK2 cascade
Parent terms: is a positive regulation of MAPK cascade; is a regulation of ERK1 and ERK2 cascade
Regulates: positively regulates ERK1 and ERK2 cascade
Aspect: biological process

Genes whose perturbation gives this phenotype (2):
- vegfaa (vascular endothelial growth factor Aa): (decreased magnitude) y1Tg + MO3-vegfaa ZDB-PUB-120601-4
- cds2 (CDP-diacylglycerol synthase (phosphatidate cytidylyltransferase) 2): (decreased magnitude) y1Tg + MO2-cds2 ZDB-PUB-120601-4
